# regulation of macrophage chemotaxis

Organism: Homo sapiens
Source: Harmonizome dataset GO Biological Process Annotations
Set type: biological process
Association: gene-biological process associations from curated gene annotations
Measurement: association by literature curation

Any process that modulates the rate, frequency or extent of macrophage chemotaxis. Macrophage chemotaxis is the movement of a macrophage in response to an external stimulus. (Gene Ontology, GO_0010758)

Genes (11):
CCL2, RARRES2, PTK2B, CMKLR1, THBS1, PTPRJ, MTUS1, C3AR1, C5, MMP28, CCL5

Link: http://amigo.geneontology.org/amigo/term/GO:0010758
